Transcription factor: E2F6 (E2F transcription factor 6)
Species: Homo sapiens
Database: ChEA3 tissue library, liver
Content: genes co-expressed with the factor in samples of this tissue

Co-expressed genes (300):
GLRX3 PAK1IP1 UTP18 SMYD5 NAE1 PUM3 MPHOSPH6 OGFOD1 LTV1 RRP36 THUMPD2 NPM3 CCT4 HDDC2 PES1 RSL1D1 AIMP1 BYSL RNF25 ATIC ACTR5 SEC23B TOMM34 SAAL1 GSPT1
SAE1 OTOS CLUL1 KARS1 BCCIP NME1 TSN MRTO4 RTF2 PSMD14 RAE1 PNO1 PRMT1 RP11-241F15.9 BLOC1S2 HSPA4 RP11-168A11.4 CCDC86 TTC27 USP39 RSL24D1P6 IMMT DDX1 CCT7 KRTAP3-1
HNRNPLL GPHA2 PDRG1 PYCR1 PSMB5 SSB NUP93 MRPL47 NIFK TMEM59L HSP90AB1 NRBP1 DCAF4 GAR1 TXNDC9 PSME3 RPS27A NIP7 KRT37 EIF2B3 DCAF13 MPHOSPH10 BRIX1 GTPBP4 ZKSCAN8P1
SPHK1 AEN BAG2 RP11-241F15.7 TSLIG1 XPO5 CLIC4P2 TWNK LCE2C PPIL1 POLR1C PFDN4 MRPL50 PMS1 PSMB7 ZNF202 ILKAP ALKBH3 VBP1 FDXR SNRPB2 COL9A3 YARS1 MAPRE1 AC018463.5
CHST10 RPS12 CCT6A PRPF4 EIF3I CCDC138 RPL9P8 MAK16 NIF3L1 SCFD1 NOP16 RP11-1281K21.1 RIOK2 RP11-530A18.1 EPOP AP000351.13 CRLF1 MTFR2 STOML2 RP11-536C10.19 CTNNBL1 NGDN MISO1 NOLC1 TOE1
LCMT1 BOLA3 RBM34 RPL27 VCP PRMT5 DDX27 NUCLEOLIN SRY POLR2D HAUS8 INTS9 KB-1125A3.14 RP11-577H5.1 EIF2B4 CCDC43 LOC102724594 RP11-241F15.1 COASY KDM1A ZNF2 SPA17 PRDM12 MRGPRX4 C1QBP
ETF1 ISL2 ZNF622 TEAD4 DCUN1D5 RP11-146E13.5 TRMT61B NUBP1 KHDRBS1 YRDC NANS CSTF2 XRCC6 MRPL17 DNAJC7 VPS33A UTP6 PPP1R8 RAN AL022345.7 WDCP C14orf119 TSR1 PSMA6 MRPS23
NOP2 DPF1 FTSJ3 AURKA SLC25A12 RNF8 IFT52 EIPR1 RMI2 BLVRA SRP68 PSMD1 VN1R108P RP11-671E7.1 UTP11 KPNA2 PUS7 UMPS WDR46 ZFP69 TFB1M SIRAL1 PTRH2 NPAS1 RARS1
TRNAU1AP BPIFB6 IL17B PPAT MLH1 TLCD3A RPS20P33 SNRNP40 PSMG1 MRPL52 FARSB WRAP53 WDR12 CTNNAL1 CPSF3 LYRM4 RPUSD4 JMJD6 ETV4 FGFBP3 RP1-228P16.1 ABCF2 EIF3M GNL2 CDK5RAP1
ILF2 CLNS1A FAM43B PTPMT1 BBS7 SRPK1 LRRC23 REEP2 SNRPB NAT9 NALF2 NOL7 DCTPP1 DHRS2 STRAP UQCC1 METTL4 CETN3 SNRPD1 NOMO1 RUVBL1 WDR4 ELAVL1 UBE2J2 DNAJA2
LRRC59 MCM3 TBC1D7 CCT3 AAR2 FDXACB1 TIGAR EIF3B YTHDF2 RPN2 SLC25A3 PCNA EEF1E1 EMC8 SF3A3 CCT8 NIPA2 BOD1 TERF2 CYB5B IPPK NOL11 COPS2 PARN SNX25P1
TRPC4AP RTN4IP1 CCDC137 ELP4 RRP9 EIF4A3 NCBP2 PWP1 ETV5 RSL24D1 AC090774.2 ABCE1 RP11-501C14.7 DPH5 GTF2F2 TIPIN ZNF823 CIAPIN1 RP4-595K12.2 SEC13 RP11-895M11.2 GNPDA1 AKIRIN1 SLC25A14 TPD52L2
